Organism: Drosophila melanogaster
Source: Gene Ontology annotations
Aspect: biological process
Evidence codes: IBA biological aspect of ancestor; IDA direct assay; IEA electronic annotation; IEP expression pattern; IGI genetic interaction; IMP mutant phenotype; IPI physical interaction

Genes annotated directly (25):
- aop (anterior open): involved in, IMP PMID:15511639
- ave (aveugle): involved in, IMP PMID:16600911
- cic (capicua): involved in, IGI with Ras85D PMID:11861482; IGI with vn, rho PMID:11861482; IMP PMID:17255944; IMP PMID:21683597; 1 more
- cnk (connector enhancer of ksr): involved in, IDA PMID:15660123; IMP (part of tracheal outgrowth, open tracheal system) PMID:16326394; IGI with step PMID:23549788; IDA PMID:9814705; 1 more
- csw (corkscrew): involved in, IMP PMID:11729154; IGI with Egfr PMID:8948575; IMP PMID:8948575
- drk (downstream of receptor kinase): involved in, IMP (part of tracheal outgrowth, open tracheal system) PMID:16326394; IPI with Egfr PMID:7601354; IMP PMID:8162856; IEA
- Dsor1 (Downstream of raf1): involved in, IMP PMID:21683597; IMP PMID:22242005; IGI with fs(1)K10 PMID:7958887; IMP PMID:7958887; 1 more
- ebi (ebi): involved in, IGI with Egfr PMID:10215623
- Egfr: involved in, IMP PMID:10089881; IDA PMID:10652272; IDA PMID:10688656; IMP PMID:11141565; 13 more
- grk (gurken): involved in, IGI with stet PMID:11023685; IGI with Cbl PMID:11051547; IGI with Egfr PMID:11141565; IMP PMID:11782411; 3 more
- gro (groucho): involved in, IGI with Egfr PMID:18216172; IMP PMID:21683597; IGI with Egfr PMID:26417727; IGI with Egfr PMID:27836963
- Krn (Keren): involved in, IMP PMID:12169630; IMP PMID:12169631; IGI with S PMID:17512517; IGI with spi PMID:17512517; 1 more
- ksr (kinase suppressor of ras): involved in, IMP (part of tracheal outgrowth, open tracheal system) PMID:16326394; IMP PMID:22242005
- phyl (phyllopod): involved in, IGI with ebi PMID:10215623
- pnt (pointed): involved in, IMP PMID:15511639; IMP PMID:22242005; IMP PMID:23757412; IDA PMID:37953688; 1 more
- Raf (Raf oncogene): involved in, IGI with sty PMID:10457022; IMP PMID:11245584; IGI with Egfr PMID:11729151; IMP PMID:22242005; 2 more
- Ras85D (Ras oncogene at 85D): involved in, IMP PMID:11141565; IMP PMID:11245584; IMP (part of tracheal outgrowth, open tracheal system) PMID:16326394; IMP PMID:24348264; 7 more
- rl (rolled): involved in, IMP PMID:11245584; IDA PMID:12169631; IGI with Ras85D PMID:24348264; IDA PMID:29983336; 7 more
- Shc (SHC-adaptor protein): involved in, IGI with Egfr PMID:10882065; IMP PMID:17637670; IDA PMID:7651398; IDA PMID:8943228
- Sos (Son of sevenless): involved in, IMP PMID:10075855; IMP (part of tracheal outgrowth, open tracheal system) PMID:16326394; IMP PMID:8162856
- spi (spitz): involved in, IDA PMID:10349622; IDA PMID:10652272; IDA PMID:10688656; IDA PMID:10918615; 12 more
- ttk (tramtrack): involved in, IGI with Egfr PMID:10215623
- Vav (Vav guanine nucleotide exchange factor): involved in, IDA PMID:14555990; IGI with Egfr PMID:23525006
- vn (vein): involved in, IDA PMID:10349622; IMP PMID:11141565; IMP PMID:15238521; IGI with Sulf1 PMID:22595244; 4 more
- Zpr1 (Zpr1): involved in, IGI with Egfr (part of lumen formation, open tracheal system) PMID:23029159

GO term: epidermal growth factor receptor signaling pathway
The series of molecular signals initiated by binding of a ligand to the tyrosine kinase receptor EGFR (ERBB1) on the surface of a cell. The pathway ends with regulation of a downstream cellular process, e.g. transcription.
Identifier: GO:0007173
Synonyms: EGF receptor signaling pathway; EGF receptor signalling pathway; EGFR signaling pathway; epidermal growth factor receptor signalling pathway; ERBB1 signaling pathway; receptor tyrosine-protein kinase erbB-1 signaling pathway
Parent terms: is a ERBB signaling pathway
